Organism: Rattus norvegicus
Source: Rat Genome Database disease ontology annotations
Evidence codes: ISO sequence orthology

Genes annotated directly (2):
- Gja1 (gap junction protein, alpha 1): ISO PMID:27899284
- Hoxa3 (homeobox A3): ISO from CTD PMID:1673020

Further genes annotated to more specific terms (34):
- Abca3 (ATP binding cassette subfamily A member 3)
- Adamts3 (ADAM metallopeptidase with thrombospondin type 1, motif 3)
- Aldh1a2 (aldehyde dehydrogenase 1 family, member A2)
- Arvcf (ARVCF, delta catenin family member)
- Ccbe1 (collagen and calcium binding EGF domains 1)
- Chrd (chordin)
- Comt (catechol-O-methyltransferase)
- Crkl (CRK like proto-oncogene, adaptor protein)
- Dgcr2 (DiGeorge syndrome critical region gene 2)
- Dgcr6 (DiGeorge syndrome critical region gene 6)
- Dgcr8 (DGCR8 microprocessor complex subunit)
- Dicer1 (dicer 1 ribonuclease III)
- Dock1 (dedicator of cyto-kinesis 1)
- Dvl1 (dishevelled segment polarity protein 1)
- Ednra (endothelin receptor type A)
- Ess2 (ess-2 spliceosome associated protein)
- Fat4 (FAT atypical cadherin 4)
- Fgf8 (fibroblast growth factor 8)
- Foxn1 (forkhead box N1)
- Hnf1a (HNF1 homeobox A)
- Kat6a (lysine acetyltransferase 6A)
- Mapk1 (mitogen activated protein kinase 1)
- Ndst1 (N-deacetylase and N-sulfotransferase 1)
- Plxnd1 (plexin D1)
- Prickle1 (prickle planar cell polarity protein 1)
- Six1 (SIX homeobox 1)
- Tbx1 (T-box transcription factor 1)
- Tert (telomerase reverse transcriptase)
- Tgfbr2 (transforming growth factor, beta receptor 2)
- Tp53 (tumor protein p53)
- Trappc10 (trafficking protein particle complex subunit 10)
- Ufd1 (ubiquitin recognition factor in ER associated degradation 1)
- Vegfa (vascular endothelial growth factor A)
- Zfp366 (zinc finger protein 366)

Disease: Lymphatic Abnormalities
Congenital or acquired structural abnormalities of the lymphatic system (LYMPHOID TISSUE) including the lymph vessels.
Identifier: DOID:9002213
Synonyms: Lymphatic Abnormality
Parent terms: is a lymphatic system disease; is a Congenital Abnormalities
Child terms with annotated genes: 22q11 Deletion Syndrome (32); Intestinal Lymphangiectasis (3)
